Organism: Rattus norvegicus
Source: Alliance of Genome Resources disease annotations
Evidence codes: IEA electronic annotation

Associated genes (1):
- Kdsr (3-ketodihydrosphingosine reductase): implicated via orthology, IEA based on KDSR (Hsa), TSC10 (Sce)

Disease: erythrokeratodermia variabilis et progressiva 4
An erythrokeratodermia variabilis that is characterized by severe lesions of thick scaly skin on the face and genitals, as well as thickened, red, and scaly skin on the hands and feet and that has material basis in compound heterozygous mutation in the KDSR gene on chromosome 18q21.
Identifier: DOID:0080250
Synonyms: EKVP4
Parent terms: is a erythrokeratodermia variabilis; is a autosomal recessive disease
